Disease: overnutrition
Species: Rattus norvegicus
Database: Alliance of Genome Resources disease annotations
Description: A nutrition disease that is characterized by an excess of a nutritional element, such as a vitamin, mineral, carbohydrate, protein, fat, or general energy content.
Identifier: DOID:654
Synonyms: hypernutrition
Parent terms: is a nutrition disease
Child terms with annotated genes: obesity (563)
Further genes annotated only to more specific terms: 562
Evidence codes: IEP expression pattern

Associated genes (1):
- Nos3 (nitric oxide synthase 3): marker, IEP PMID:28958692
